SIM1 (SIM bHLH transcription factor 1)
Homo sapiens, ChEA3 tissue library, breast

Content: genes co-expressed with the factor in samples of this tissue

Co-expressed genes (300):
RSPO2, HTR1B, CD70, INA, SOWAHD, FOXE1, RPL39P40, C8orf88, C20orf141, PURG, SUSD5, AP001331.1, SIX1, RP11-404P21.9, KATNAL1, NXPH2, ST8SIA2, ALPK2, BNC2, RP11-79D8.2, CTSB, RP11-248C1.4, HACD1, ELAVL2, MYBL1,
CDKN2C, RPL7P50, RIBC2, UAP1, MYH15, STAC, RP11-372E1.7, DENND2A, S100PBP, LOXL2, ANPEP, RP11-513O17.1, SSX13P, RPL23AP66, RBBP4, ZNF883, RP11-415I12.2, PAQR9, RRAGC, PRUNE2, TRIM51BP, RAC1P5, ISLR2, ZNF788P, RP4-673D20.5,
CTC-512J14.1, RP11-611L7.2, CBL, PNPT1, VAX1, MEIOB, RP11-126O22.8, RNF182, NDUFB4P5, RP11-321E2.5, MFAP2, C16orf78, ZNF366, PSIP1, RPL39P38, AL049794.1, SLC39A14, PHF7, AADACL4, CDC25B, RP11-154P18.2, ASS1P10, TLE4, SRD5A1P1, WNT4,
RP11-527L4.9, NPIPB7, SRGAP3, RP11-814M22.2, USP9YP3, ENPP7P12, TBC1D21, MAP3K14, KIF17, RP13-88F20.1, RP11-564H18.1, AC016734.2, CDRT15P14, TMSB10P2, VN1R67P, CTD-2194F4.2, PPP1R10P1, PKMP4, IGLVIV-53, RPL7P31, RP11-38O23.7, RP11-10F11.4, XCL2, ACSM5P1, CTB-179I1.3,
AC010975.2, KCNN2, OR10R1P, KNOP1P3, MROH2B, MTND4P3, SIGLEC26P, IGKV2-38, RP1-232L24.5, VN1R70P, RP11-165D20.1, KRTAP9-4, CTD-2522B17.8, IGKV2-19, AF213884.1, KRTAP5-3, OR52I2, AC093106.4, BP-2168N6.1, PPP3R2, IGHV3-76, OR9I1, RP11-464I4.1, IGKV3OR2-5, KRTAP9-9,
COX6CP11, PIGQP1, AC079112.1, CTD-2028E8.1, RP11-769N21.2, RP1-192P9.1, RP5-967N21.2, LCN15, UQCRHP4, SFTPA3P, TAS2R16, OR6C74, RP11-552J9.11, AC068287.1, COX6CP3, GS1-542M4.3, RP11-407A16.1, GLDCP1, OR1L3, EEF1DP5, CT47B1, KRT8P50, OR4L1, RP4-666O22.3, RP1-154J13.2,
RP11-305E17.4, RP1-20N18.4, MAGEB6B, KRTAP4-4, RP11-18M17.1, RPS26P56, RP11-215C7.3, GLB1L2, TAS2R9, CTD-2319I12.9, RP11-178C3.7, SLITRK2, PPIAL4E, POM121L2, CTD-2616J11.15, OR5T1, RP11-583F24.4, OR1B1, RP11-583F24.3, CLDN25, OR5BB1P, HPCA, RP11-492O8.1, NPBWR1, BDH2P1,
RPS3AP3, RP4-614C10.5, TMPPE, AC007389.2, MTND4P10, RP11-409C19.2, NMNAT1P5, DEFB118, SOX1, GAPDHS, URAD, FAM90A23, CCDC92B, RP11-541M12.3, OR4F28P, ART2BP, ZWILCH, APOBEC1, RP11-552J9.1, KCND3, GRAMD4P4, HMGB1P18, OR1Q1, TAAR3P, OR1L1,
PPP2R2DP1, GPR180, MTND5P8, OVOL2, HNRNPFP1, C2orf69P1, AJAP1, CH507-216K13.1, OR2T4, RP13-147D17.1, PEX12P1, MSRB1P1, RP11-28O3.1, RP11-498E11.2, PRMT8, FAM47B, AC016894.1, H2AC11, MROH5, AC087762.1, AC004006.2, KRT125P, EXOC5P1, TRAV3, OTX2,
OR10G6, EEF1DP6, FEM1AP3, UBE2NP1, NPIPB8, RP11-46I8.4, LAPTM4BP1, NFYAP1, IGHV3-33-2, IGKV2D-38, OR7L1P, ABHD17AP6, RP11-747H12.1, QTRT1, VN1R5, AC003958.1, KRT41P, RP1-223D17.1, KRT18P58, SLC25A38P1, TRIM80P, RPS3P2, ERICH6, CT47A11, MYBPC2,
PCOTH, PA2G4P1, RP11-384B12.3, KRT18P54, DGKK, RP11-375N15.1, ALPI, ARHGAP25, OR2T7, CIBAR1, FAM166AP5, RP11-344N17.15, RP11-404K5.3, IGHVIII-76-1, CNN2P7, PIK3R6, TAF2, RP11-459O16.7, RAB39A, CDCA2, NKAIN1P1, LINC00265-2P, DPYSL2, RP11-147I11.1, RPL39P25,
HADHAP1, HMGN1P28, RP11-445P17.5, RP11-255A11.4, RP11-6K23.1, CIR1P3, RP11-318G8.1, TAS2R8, CTD-2571L23.9, PTPRG, GHC-602D8.2, ELMO2P1, RP11-471G13.2, PRDX4P1, RP11-93M12.1, RP11-56P9.4, GNPDA1, NMNAT1P4, RP11-369K17.2, PAFAH2, FAM81A, RP11-571M6.15, RP11-552J9.9, KRTAP4-12, ADAM9
